# Bile acid and bile salt metabolism

Organism: Homo sapiens
Source: Harmonizome dataset Reactome Pathways 2024
Set type: pathway
Association: protein-pathway associations from curated pathways
Measurement: association by literature curation

Genes (44):
OSBPL6 SLCO1A2 RXRA OSBPL7 AKR1C2 OSBPL9 OSBPL3 SLCO1B1 OSBPL2 SLC10A2 STARD5 HSD17B4 AKR1C1 OSBP ALB SCP2 BAAT ABCC3 CH25H AKR1C3 SLC51B SLC10A1 AKR1C4 NCOA1 CYP8B1
CYP46A1 CYP7B1 SLC51A ABCB11 CYP39A1 HSD3B7 CYP27A1 NCOA2 CYP7A1 ACOT8 SLCO1B3 AMACR NR1H4 ACOX2 SLC27A2 FABP6 AKR1D1 SLC27A5 OSBPL1A

Link: https://reactome.org/PathwayBrowser/#/R-HSA-194068
